Gene set: along
Species: Homo sapiens
Database: Harmonizome dataset GeneRIF Biological Term Annotations
Set type: biological term
Association: gene-biological term associations from literature-supported statements describing functions of genes
Measurement: association by literature curation

Genes (701):
VASP, STAU1, GPSM1, BMP2, CXCR4, AHSG, RBP1, SMAD3, TOP1, RBBP8, HPRT1, DIABLO, MAP3K5, HINT1, RHEB, MLH1, TNIP1, CBX2, FUBP1, UGT2B15, TRPM6, LCN2, TLR5, B2M, KPNB1,
RAF1, TBX19, PIK3C2B, CALCA, ACE, MCOLN3, INSIG2, TFAP2A, CFH, CTSB, EGFR, MMP1, BCAM, SSH1, BIRC5, HDAC6, H19, AVP, PIK3CG, PDGFD, SOD2, SIRT1, LTC4S, USO1, TRPV5,
DNMT1, IL33, HAPLN1, CRP, NOS2, CCND2, LIMK1, IL15, NOS1, MIF, DSG3, MSH6, MYD88, GSTM2, LMNB2, TGFB2, ORAI3, VPS36, AICDA, BMAL1, AVPR2, NANOG, GTF2F2P1, GNAI2, KRT8,
BARD1, ABCA1, TCF3, ADIPOQ, CRK, MID1, DCTN2, GZMB, PRF1, SOX2, PLN, FCGRT, SLC3A1, RAB11FIP1, BRCA2, CD69, IDH1, A2M, TNFRSF13B, TRIP6, ALDH1A1, SLC6A4, NPM1, PTEN, MDM4,
TGFBR2, INPPL1, LGALS9, SSTR5, PIK3CA, CADM1, TSHR, DCLK1, EIF4E, HIPK2, FAP, HBEGF, MTF1, ZW10, NCOA2, SOX17, GSTO2, EIF5B, EPO, CNR2, CLN3, CDX4, ADRA2A, SRPK1, PPARA,
NHERF2, TNF, CAPN10, MDK, SALL4, RAB11A, PIK3CB, PDCD6, PLAU, SLC2A4, TP53, CAV1, HNF4A, PSPH, AVPR1A, KIF2A, NEUROG1, FGF7, IGF1R, SLC2A2, ROCK1, PROK2, ULBP1, ATRX, UHRF1,
HSPA1A, UPF1, CYP1A1, TFCP2, TERF2IP, NPC1L1, IL6, CRHR2, SRD5A2, CCN2, BHLHE40, FOXO3, ATM, VAMP7, PNLIP, NPPB, SPDEF, ROCK2, COTL1, CRKL, STAT3, NDC80, ATRIP, SRC, CYP2E1,
S100A6, TLR3, STS, PTGS2, HTRA2, NOTCH3, STUB1, NEIL1, CLOCK, OXTR, MYBPC3, SATB1, HIF1A, SLC9A5, HLA-DMB, NLRP3, MAPK9, FGF2, HAMP, PPARGC1B, CYP7B1, BUB1, CHEK2, RAC1, UNG,
MACROH2A1, ATF2, GSTM1, GOLGA4, IGFBP3, GPBAR1, DYNC1H1, EXOC7, CDKN1B, PDX1, TNFSF10, KAT2A, WNT2, ALDH2, MMP13, PIWIL2, ERCC1, PPARGC1A, GNAI1, ANO6, SLC38A2, MEFV, MACF1, PROK1, HCAR2,
TPM1, FGF1, TIMP1, SLC6A6, SIN3A, BTG2, POSTN, MIR20A, APOA5, ALAD, ERN1, AKT1, GNE, CD81, SHH, PRKCA, CEBPA, PRKCD, LAS1L, MIR17HG, PRKD2, APC, PAH, CDKN1A, ATP1A1,
AKR1B1, CTNNB1, ALPL, NCAM1, BLM, VPS45, SCARA3, APOBEC3A, ABL1, DCN, CYP46A1, UBAP1, CYP2C19, CDH13, FAM161A, ABCB1, NHERF1, TMEM185A, MUC1, IL23A, KIF2C, IKBKG, EHBP1, DOCK1, CDKN2B,
MIR200A, MAPK3, CFL1, PIAS4, GOLM1, MAPT, PLAUR, FKRP, CASR, BDNF, STAT1, MMP26, RPA1, DGCR8, MAPK1, CNR1, THBS1, IKBKB, SOST, RAN, DYNLL1, CALB1, CRHR1, CD40, PTTG1,
LRRC59, NOS3, FTL, WFDC2, LRP6, KDR, PDCD1, VKORC1, CRYBB2, TERT, BRD3, NCSTN, L1RE1, GJA1, CREBBP, EPOR, RB1, VANGL1, XRN2, GCKR, NUDT9, SCRIB, TXN, DMPK, MMP2,
TPM2, IFIH1, ACVR1, SERPINA12, ZFYVE28, RGS5, PNPLA3, PARP1, OPRM1, ST2, DKK1, HNRNPK, CTDP1, CYP11A1, CTLA4, SEPTIN11, GLI1, CD27, DBNL, CD63, ZBTB17, GPX8, FAS, POU5F1, HGF,
PROM1, MCOLN1, S100A11, GH1, SLC39A14, RCC2, CHAT, SLC10A1, RETN, BACE2, CNTNAP2, RELB, TMEM185B, WT1, OXT, SNCA, RET, KIF11, MMP9, HLA-DMA, ADORA2A, LRP1, PPP1R14B, CDH5, TERF2,
SPINT1, NFKBIA, TNPO1, TFRC, EZH2, SLC6A3, APOBEC3G, DOCK5, WRN, IL22, RAD51, CCND1, RBSN, BIRC3, PITX3, APOC2, GJA3, TRIM21, CDKN2A, AGTR2, ADH1B, ASNS, CLK1, IL10, CUL9,
UCP2, KISS1, PROM2, AGO2, PERP, TRG, ARL5B, BRAF, PSEN1, RELA, FGF10, TP73, CHD7, WNT7A, ITGAV, ADAP1, CTSH, SCD, PTPN2, CCR2, ERBB2, ZNF350, LDLRAP1, CHRNA7, RGS20,
FLT1, INSIG1, FGFR2, IL6R, HSP90AA1, PEPD, NR1I2, PAX5, GSTP1, MPL, AR, EDN1, PF4, SDC4, IL18, RBP4, STAT4, LAMA3, GJA5, MSH2, CDK4, IRF6, PRNP, ARMS2, AGER,
SP1, CXCL12, GSN, PDGFRB, KPNA1, PRKN, PCNA, SLC26A2, CCDC120, UCN, IL4, NOS1AP, TNFRSF1A, BRCA1, VHL, HRAS, SELPLG, CHTOP, PEX1, BCL2, PDPN, NFKB1, APEX1, CCL5, MTHFR,
MMP3, RASSF1, TGM2, HTT, IDO2, ACSL5, RPH3A, LRRK2, RELN, KIF5B, APP, YWHAZ, NR3C1, CXCL8, PTH, MKI67, CSF2, KCNN4, NOX1, SLC40A1, SCN1A, KCNA5, PPP2CA, IL5RA, HSD17B4,
CAPNS1, NRG3, VDR, MTOR, UGT1A9, KRAS, SRSF1, BCR, ARRB2, CHRNA4, ATP1B1, PVR, GP6, IVL, LHCGR, CASP8, BOC, ACE2, APOC4, MCM6, FUT2, CLASP1, ETS1, RHOB, BRD2,
NPC2, MUC16, BMP4, APOE, DYNLT1, PMP22, SCARB1, BHLHE41, TGFB1, CFLAR, GRK2, CH25H, FOXA1, FLNA, HTRA1, MMP14, ITGB1, LEP, FMR1, IFNG, E2F6, NME4, CTCF, SLC9A8, SKA1,
FASLG, OGT, BSG, IRS1, JUN, DBH, GBP1, APH1A, DLG2, VEGFA, PPARG, ADRB1, UBE2Q1, EPHA6, RPE65, SLC7A9, CFTR, NUB1, ROS1, SULT4A1, F2R, ANGPT1, MAPK8, TYMS, ELAVL1,
SLC9A1, NRF1, GRM5, F2, SLC19A2, PACS1, IL1B, AFF4, CDYL, TRAPPC6A, MDM2, TLR9, DNASE1, TNFSF13B, CYP1B1, NKX6-1, OPRK1, IGF2, TUBB1, SUMO2, PDGFB, TNXB, TTN, CAPN3, ABHD14A,
CHFR, HTRA3, MMP19, KRT20, TTC1, APOC1, TLR2, MIR210, LRP5, CGAS, EFNA1, DMD, PRKD1, PIF1, HPGD, CPEB1, PPRC1, MAP2, SCN2A, RHOA, LINGO1, ROR1, TSPO, ATP5F1B, ELOVL6,
REC8, GPN1, GCM1, CD40LG, SERPINE1, NF1, XIAP, ELK1, KCNA3, CD3G, COMT, EN1, DDX6, BMP5, TRPV6, MMP7, CD34, WASF2, SHBG, SLC17A5, EPB41, EP300, TCF7, GHRL, ST14,
SYNM, CD59, PPA2, AGT, NONO, IFNL4, DSG1, DLC1, GJB1, MAP2K1, SLC39A4, ZEB2, SLBP, HMOX1, INPP5D, GLB1, GJC3, KRT7, LTBP3, SLPI, TRERF1, IGF1, IL13, ARF6, ARL6IP5,
APOC3, CDH1, PI4K2A, NRAS, MYO10, GSTT1, SORD, IL17A, PI4KA, ARFGEF2, RUNX1, VAV1, SMPD2, DICER1, CXCL14, HMGA2, ADAMTS4, CCL2, ATF6, CYB5R3, NODAL, GNA14, TLR4, NAMPT, COL4A5,
INS
